Gene list: smad protein complex assembly
Species: Homo sapiens
Database: Harmonizome dataset GO Biological Process Annotations 2015
Description: The aggregation, arrangement and bonding together of a set of components to form a protein complex that contains SMAD proteins. (Gene Ontology, GO_0007183)
Link: http://amigo.geneontology.org/amigo/term/GO:0007183
Set type: biological process

Genes (8):
EID2 FKBP1A SMAD1 SMAD2 SMAD3 SMAD4 TGFB1 ZFYVE9
